GO term: L-tyrosine biosynthetic process
Species: Rattus norvegicus
Database: Gene Ontology annotations
Description: The chemical reactions and pathways resulting in the formation of tyrosine, an aromatic amino acid, 2-amino-3-(4-hydroxyphenyl)propanoic acid.
Identifier: GO:0006571
Synonyms: tyrosine anabolism; tyrosine biosynthesis; tyrosine formation; tyrosine synthesis
Parent terms: is a aromatic amino acid biosynthetic process; is a erythrose 4-phosphate/phosphoenolpyruvate family amino acid biosynthetic process
Aspect: biological process
Evidence codes: IBA biological aspect of ancestor; IDA direct assay; IEA electronic annotation

Genes annotated directly (3):
- Pah (phenylalanine hydroxylase): involved in, IDA PMID:10839989; IDA PMID:16953590; IBA
- Pcbd1 (pterin-4 alpha-carbinolamine dehydratase 1): involved in, IEA
- Pcbd2 (pterin-4 alpha-carbinolamine dehydratase 2): involved in, IEA
